negative regulation of nuclear-transcribed mRNA catabolic process, nonsense-mediated decay
Gallus gallus, Gene Ontology annotations

Any process that stops, prevents or reduces the frequency, rate or extent of nuclear-transcribed mRNA catabolic process, nonsense-mediated decay.

Identifier: GO:2000623
Synonyms: negative regulation of mRNA breakdown, nonsense-mediated decay; negative regulation of mRNA catabolic process, nonsense-mediated; negative regulation of mRNA catabolism, nonsense-mediated; negative regulation of mRNA degradation, nonsense-mediated decay; negative regulation of nonsense-mediated mRNA decay; negative regulation of nuclear mRNA catabolic process, nonsense-mediated decay
Parent terms: is a negative regulation of mRNA catabolic process; is a regulation of nuclear-transcribed mRNA catabolic process, nonsense-mediated decay
Regulates: negatively regulates nuclear-transcribed mRNA catabolic process, nonsense-mediated decay
Aspect: biological process
Evidence codes: IEA electronic annotation

Genes annotated directly: involved in, IEA (5):
- UPF3A (UPF3A regulator of nonsense mediated mRNA decay)
- HNRNPAB (heterogeneous nuclear ribonucleoprotein A/B)
- DHX34 (DExH-box helicase 34)
- NBAS (neuroblastoma amplified sequence)
- A1CF (APOBEC1 complementation factor)
